Organism: Homo sapiens
Source: KEA3, STRING.bind library
Content: physical partners from STRING

Interacting proteins (124):
- ARHGEF11 (Rho guanine nucleotide exchange factor 11)
- TRAF6 (TNF receptor associated factor 6)
- WWC2 (WW and C2 domain containing 2)
- PARD6G (par-6 family cell polarity regulator gamma)
- RND1 (Rho family GTPase 1)
- NHERF2 (NHERF family PDZ scaffold protein 2)
- CRB1 (crumbs cell polarity complex component 1)
- LNX2 (ligand of numb-protein X 2)
- RHOA (ras homolog family member A)
- SGK3 (serum/glucocorticoid regulated kinase family member 3)
- NGF (nerve growth factor)
- FRS3 (fibroblast growth factor receptor substrate 3)
- KIRREL1 (kirre like nephrin family adhesion molecule 1)
- PRKCZ (protein kinase C zeta)
- RAB2A (RAB2A, member RAS oncogene family)
- RAB11FIP4 (RAB11 family interacting protein 4)
- RIPK1 (receptor interacting serine/threonine kinase 1)
- TIAM1 (TIAM Rac1 associated GEF 1)
- RAC2 (Rac family small GTPase 2)
- RAC1 (Rac family small GTPase 1)
- MPP7 (MAGUK p55 scaffold protein 7)
- LNX1 (ligand of numb-protein X 1)
- PDZD7 (PDZ domain containing 7)
- WHRN (whirlin)
- IGDCC3 (immunoglobulin superfamily DCC subclass member 3)
- ARHGEF28 (Rho guanine nucleotide exchange factor 28)
- RAC3 (Rac family small GTPase 3)
- RND3 (Rho family GTPase 3)
- RIPK2 (receptor interacting serine/threonine kinase 2)
- RHOBTB2 (Rho related BTB domain containing 2)
- SQSTM1 (sequestosome 1)
- RHOB (ras homolog family member B)
- RND2 (Rho family GTPase 2)
- LIN7A (lin-7 cell polarity scaffold A)
- PALS2 (protein associated with LIN7 2, MAGUK p55 family member)
- CASK (calcium/calmodulin dependent serine protein kinase)
- PTEN (phosphatase and tensin homolog)
- PATJ (PATJ crumbs cell polarity complex component)
- MIB2 (MIB E3 ubiquitin protein ligase 2)
- RHOH (ras homolog family member H)
- NUMB (NUMB endocytic adaptor protein)
- RHOG (ras homolog family member G)
- GRIP1 (glutamate receptor interacting protein 1)
- GRID2IP (Grid2 interacting protein)
- NPHS1 (NPHS1 adhesion molecule, nephrin)
- CTNNA1 (catenin alpha 1)
- NOTCH1 (notch receptor 1)
- RHOBTB1 (Rho related BTB domain containing 1)
- TRAF2 (TNF receptor associated factor 2)
- PDZD2 (PDZ domain containing 2)
- MAGI2 (membrane associated guanylate kinase, WW and PDZ domain containing 2)
- PDZD11 (PDZ domain containing 11)
- RHOD (ras homolog family member D)
- TAMALIN (trafficking regulator and scaffold protein tamalin)
- JAG2 (jagged canonical Notch ligand 2)
- NOTCH3 (notch receptor 3)
- CTNNB1 (catenin beta 1)
- A1BG-AS1 (A1BG antisense RNA 1)
- PARD3B (par-3 family cell polarity regulator beta)
- MAGI1 (membrane associated guanylate kinase, WW and PDZ domain containing 1)
- MPP2 (MAGUK p55 scaffold protein 2)
- NHERF4 (NHERF family PDZ scaffold protein 4)
- RHOF (ras homolog family member F, filopodia associated)
- AJUBA (ajuba LIM protein)
- LIN7B (lin-7 cell polarity scaffold B)
- EZR (ezrin)
- NF2 (NF2, moesin-ezrin-radixin like (MERLIN) tumor suppressor)
- DLG5 (discs large MAGUK scaffold protein 5)
- RHOBTB3 (Rho related BTB domain containing 3)
- IL16 (interleukin 16)
- TGFB1 (transforming growth factor beta 1)
- RHOU (ras homolog family member U)
- TNF (tumor necrosis factor)
- MSN (moesin)
- TRADD (TNFRSF1A associated via death domain)
- CRB2 (crumbs cell polarity complex component 2)
- MPP1 (MAGUK p55 scaffold protein 1)
- NOTCH2NLA (notch 2 N-terminal like A)
- GOPC (golgi associated PDZ and coiled-coil motif containing)
- NOTCH2 (notch receptor 2)
- RHOC (ras homolog family member C)
- F11R (F11 receptor)
- NGFR (nerve growth factor receptor)
- CYTIP (cytohesin 1 interacting protein)
- PARD6A (par-6 family cell polarity regulator alpha)
- DCAF7 (DDB1 and CUL4 associated factor 7)
- MPDZ (multiple PDZ domain crumbs cell polarity complex component)
- JAG1 (jagged canonical Notch ligand 1)
- YWHAH (tyrosine 3-monooxygenase/tryptophan 5-monooxygenase activation protein eta)
- MIB1 (MIB E3 ubiquitin protein ligase 1)
- CDC42 (cell division cycle 42)
- CGN (cingulin)
- SMURF2 (SMAD specific E3 ubiquitin protein ligase 2)
- CDH1 (cadherin 1)
- WWC3 (WWC family member 3)
- LLGL2 (LLGL scribble cell polarity complex component 2)
- PALS1 (protein associated with LIN7 1, MAGUK p55 family member)
- TNFRSF1A (TNF receptor superfamily member 1A)
- RHOV (ras homolog family member V)
- RHOJ (ras homolog family member J)
- FRMPD2 (FERM and PDZ domain containing 2)
- SYNJ2BP (synaptojanin 2 binding protein)
- GRIP2 (glutamate receptor interacting protein 2)
- LIN7C (lin-7 cell polarity scaffold C)
- MPP3 (MAGUK p55 scaffold protein 3)
- NTRK1 (neurotrophic receptor tyrosine kinase 1)
- SMURF1 (SMAD specific E3 ubiquitin protein ligase 1)
- PARD6B (par-6 family cell polarity regulator beta)
- YAP1 (Yes1 associated transcriptional regulator)
- ARHGEF12 (Rho guanine nucleotide exchange factor 12)
- TIAM2 (TIAM Rac1 associated GEF 2)
- WWC1 (WW and C2 domain containing 1)
- USH1C (USH1 protein network component harmonin)
- MAGI3 (membrane associated guanylate kinase, WW and PDZ domain containing 3)
- MPP4 (MAGUK p55 scaffold protein 4)
- NHERF1 (NHERF family PDZ scaffold protein 1)
- PARD3 (par-3 family cell polarity regulator)
- F2RL2 (coagulation factor II thrombin receptor like 2)
- RHOQ (ras homolog family member Q)
- BIRC6 (baculoviral IAP repeat containing 6)
- KIAA1614 (KIAA1614)
- IRAK1 (interleukin 1 receptor associated kinase 1)
- RDX (radixin)
- PDZK1 (PDZ domain containing 1)

Kinase: PRKCI (protein kinase C iota)
